DisGeNET
Organism: Homo sapiens
Source: Enrichr
Each entry lists genes associated with a disease.

CXCL8, CFH, IL31RA, MCHR2, F5, PGA5 (Hemorrhagic colitis)
ALDH1A1, CYP2B6, GSR, ALDH3A1, TNF, ICAM1, TLR4, VEGFA (Hemorrhagic cystitis)
CFH, TTC7A, CAPN2, MCHR2, STX2, USE1, STX1A (Hemorrhagic diarrhea)
HGSNAT, HYAL1, NAGLU, IDS, GNS, SGSH (Heparan sulfate excretion in urine)
IFNL1, IFNA13, MMP2, TNF, GPT, MBL2 (Hepatitis B and hepatitis C)
IFNA13, IFNL3, IFNA2, IFNA1, GPT (Hepatitis D, Chronic)
ABCB4, FLVCR2, FECH, TP53, CFTR (Hepatobiliary disease)
PIK3CA, AXIN1, MET, CDKN3, MTUS1 (Hepatoblastoma Caused By Somatic Mutation)
ALB, GPC3, AFP, LIAT1, KRT20 (Hepatoid adenocarcinoma)
EDN1, EDNRB, NOS3, SERPINE1, CX3CR1, HMOX1, CCL2, CX3CL1 (Hepatopulmonary Syndrome)
EDN1, NR1I2, HMOX1, TNF, TLR4, ITPR1 (Hepatorenal Syndrome)
TRBV20OR9-2, RHOJ, CHN2, DERL2, PPP1R9A (Hepatosplenic T-cell lymphoma)
FLCN, OGG1, RNF139, SLC49A4, DIRC3, FHIT, HSPBAP1 (Hereditary Clear Cell Renal Cell Carcinoma)
F10, MMRN1, TFPI, F5, FGA (Hereditary Factor V Deficiency)
CSF1R, GLRA1, GLRB, GPHN, SLC6A5 (Hereditary Hyperexplexia)
SETX, HSPB8, TRPV4, SMN1, SMN2, HSPB1, BSCL2 (Hereditary Motor Neuronopathy)
ARSA, MAPT, PRKAR1B, HTT, FXN, TPP1, VPS13A (Hereditary Neurodegenerative Disorder)
NBR1, BRCA1, BRCA2, MUC16, TP53 (Hereditary Ovarian Carcinoma)
MAX, TMEM127, SDHAF2, SDHD, SDHB, SDHC (Hereditary Paraganglioma-Pheochromocytoma Syndrome)
PRKN, RNF139, MUL1, MET, CXCL14, FHIT, CBLL2 (Hereditary Renal Cell Carcinoma)
SLC12A5, NTRK1, KIF1A, SCN9A, WNK1, DNMT1, NGF, RETREG1 (Hereditary Sensory Autonomic Neuropathy, Type 2)
CCT4, NTRK1, SCN11A, SCN9A, SCN10A, DNMT1, NGF, RETREG1 (Hereditary Sensory Autonomic Neuropathy, Type 5)
SPTLC1, NTRK1, DNMT1, NGF, RETREG1 (Hereditary Sensory Radicular Neuropathy)
SCN5A, KCNA7, NKX2-5, TRPM4, SCN1B (Hereditary bundle branch system defect)
CST3, CST2, CST6, CST5, ELANE (Hereditary cystatin C amyloid angiopathy)
EGR2, AMACR, PRX, MPZ, PMP22 (Hereditary, Type VII, Motor and Sensory Neuropathy)
LAMA3, LAMB3, ITGB4, ITGA6, LAMC2 (Herlitz Disease)
TBK1, UNC93B1, IRF3, TRAF3, TICAM1, TLR3 (Herpetic meningoencephalitis)
NT5E, FRZB, CBFB, GNAS, RUNX2 (Heterotopic Ossification)
PIK3CB, PIK3CA, AKT1, PIK3CD, PIK3CG (Hidradenoma Papilliferum)
GJB2, ITGB4, BMS1, GJB6, ATP6V1B2 (Hidrotic Ectodermal Dysplasia)
KCNJ11, ABCC8, STAT3, PDX1, INS, GCK (High urine albumin levels)
EPCAM, MUC2, BDNF, RPS19BP1, BRAF, DMD, BEST1, PAEP (High weight)
SHANK1, CNTNAP2, OXTR, IL1RAPL1, CLOCK, SLC7A3, STX1A (High-functioning autism)
PDGFRA, VCP, HNRNPA2B1, FIP1L1, COL9A1, HNRNPA1, MATN3 (Hip pain)
COL18A1, GCFC2, LHFPL6, PRUNE2, EFNA5, F5 (Hippocampal atrophy)
RET, TBATA, NCLN, NUP98, DENND3, POLR2F (Hirschsprung disease 1)
CXCL10, IFI27, BCL2, CASP3, GBP1 (Histiocytic Necrotizing Lymphadenitis)
CD53, PTPRC, SEMA6A, PPT2, HPRT1, BRAF, TLR7, SLC29A3 (Histiocytic syndrome)
NDUFB11, TXNRD1, HSD17B6, KIF20A, HCCS, MT-CYB (Histiocytoid Cardiomyopathy)
